Organism: Drosophila melanogaster
Source: FlyEnrichr library GO Biological Process 2018
Set type: genes annotated to a Gene Ontology biological process

Genes (102):
gus dally ebi eca dsh Irk1 Egfr Tap42 esg CG2604 CHOp24 Snx3 Sdb Sb Grasp65 Dr ctp wg Notum dpp CG5446 Nup154 zfh2 fog ple
aos Rack1 Ddc gbb kay Doc1 brk pygo vg Raf CtBP boi Vajk3 Ras85D cbt ihog Skp2 dop Irk2 dom CG2767 Sin3A disco-r Amun sxc
Nipped-A l(2)gd1 Ndfip mthl1 Pp2B-14D sd Sox15 dx RpS28a bowl Cyp9f2 ds hyd bi Rab5 elB sgg ft dos CG11893 dachs nito nab Set2 fray
G9a cpa Nop60B spen Duox puf CG14204 cpb spdi Pax Irk3 lin Arl1 hui sax pic arm holn1 N Pkn scrib noc Ada2b Timp pyd
Wnk bs

Set: wing disc development (GO:0035220)
